# GO0000380 alternative mrna splicing via spliceosome

Organism: Mus musculus
Source: miEAA, miRWalk GO mature

microRNAs (7):
- mmu-miR-26a-5p
- mmu-miR-223-3p
- mmu-miR-30e-5p
- mmu-miR-9-5p
- mmu-miR-149-5p
- mmu-miR-425-5p
- mmu-miR-758-3p
